PMC10236829-12885 2023 10961 MOESM5 ESM.pdf-35-MYBL2 MYBL2
Homo sapiens, Enrichr library Rummagene transcription factors

Study: PMC10236829
Set type: gene sets mined from supplementary tables of open-access papers
Resource: https://rummagene.com/

Genes (18):
TWIST1, PIK3CA, SRA1, ATF1, EIF4E, RFX5, TFEB, HCAR2, SIRT1, RPS6KB1, PRKAA2, CAV1, URI1, OGT, HCAR3, HOXA13, PPP2R2A, SMAD7
